microRNA set: glycine decarboxylation via glycine cleavage system (GO:0019464)
Species: Homo sapiens
Database: miEAA, GO Annotations indirect mature

microRNAs (3):
- hsa-miR-335-5p
- hsa-miR-421
- hsa-miR-423-3p
